pharyngeal system development
Danio rerio, Gene Ontology annotations

The process whose specific outcome is the progression of the pharyngeal system over time, from its formation to the mature structure. The pharyngeal system is a transient embryonic complex that is specific to vertebrates. It comprises the pharyngeal arches, bulges of tissues of mesoderm and neural crest derivation through which pass nerves and pharyngeal arch arteries. The arches are separated internally by pharyngeal pouches, evaginations of foregut endoderm, and externally by pharyngeal clefts, invaginations of surface ectoderm. The development of the system ends when the structure it contributes to are forming: the thymus, thyroid, parathyroids, maxilla, mandible, aortic arch, cardiac outflow tract, external and middle ear.

Identifier: GO:0060037
Parent terms: is a system development; is a animal gross anatomical part developmental process; part of chordate embryonic development
Child terms with annotated genes: pharyngeal arch artery morphogenesis (2)
Aspect: biological process
Evidence codes: IDA direct assay; IEA electronic annotation; IGI genetic interaction; IMP mutant phenotype; ISS sequence or structural similarity

Genes annotated directly (18):
- barx1 (BARX homeobox 1): acts upstream of or within, IMP PMID:18590717
- dlx2a (distal-less homeobox 2a): acts upstream of or within, IMP PMID:18158147
- dnmt3bb.2 (DNA methyltransferase 3 beta, tandem duplicate b.2): acts upstream of or within, IMP PMID:19946145
- esf1 (ESF1 nucleolar pre-rRNA processing protein): acts upstream of or within, IMP PMID:30073783
- faf1 (Fas associated factor 1): acts upstream of or within, IMP PMID:21295280
- fgf8a (fibroblast growth factor 8a): acts upstream of or within, IGI with ZFIN:ZDB-GENO-071012-3 PMID:17576618; IGI with tbx1 PMID:25142463
- fn1a (fibronectin 1a): acts upstream of or within, IGI with ZFIN:ZDB-GENO-221208-11 PMID:35732225; IGI with ZFIN:ZDB-GENO-221208-14 PMID:35732225; IGI with ZFIN:ZDB-GENO-221208-17 PMID:35732225; IMP PMID:35732225
- kctd1 (potassium channel tetramerization domain containing 1): involved in, IEA
- kctd15a (potassium channel tetramerization domain containing 15a): acts upstream of or within, IGI with ZFIN:ZDB-MRPHLNO-100908-5, ZFIN:ZDB-MRPHLNO-100908-6 PMID:20685732 | involved in, IEA
- kctd15b (potassium channel tetramerization domain containing 15b): acts upstream of or within, IGI with ZFIN:ZDB-MRPHLNO-100908-5, ZFIN:ZDB-MRPHLNO-100908-6 PMID:20685732 | involved in, IEA
- pax1a (paired box 1a): acts upstream of or within, IMP PMID:33158927
- pax1b (paired box 1b): acts upstream of or within, IMP PMID:33158927
- pknox1.2 (pbx/knotted 1 homeobox 1.2): acts upstream of or within, IMP PMID:20423710
- rad21a (RAD21 cohesin complex component a): acts upstream of or within, IMP PMID:26420840
- rarga (retinoic acid receptor gamma a): involved in, IDA PMID:18929555
- smad5 (SMAD family member 5): acts upstream of or within, IMP PMID:24514435
- tbx1 (T-box transcription factor 1): acts upstream of or within, IMP PMID:10985854; IMP PMID:12952905; IMP PMID:20529560; IGI with wnt11 PMID:25142463; 3 more | involved in, ISS
- tbx2a (T-box transcription factor 2a): acts upstream of or within, IMP PMID:24130849

Further genes annotated to more specific terms (2):
nkx2-5, kmt2d
